Gene list: pi4ka
Organism: Homo sapiens
Source: Harmonizome dataset GeneRIF Biological Term Annotations
Set type: biological term
Association: gene-biological term associations from literature-supported statements describing functions of genes
Measurement: association by literature curation
phosphatidylinositol 4-kinase, catalytic, alpha. This gene encodes a phosphatidylinositol (PI) 4-kinase which catalyzes the first committed step in the biosynthesis of phosphatidylinositol 4,5-bisphosphate. The mammalian PI 4-kinases have been classified into two types, II and III, based on their molecular mass, and modulation by detergent and adenosine. The protein encoded by this gene is a type III enzyme that is not inhibited by adenosine. [provided by RefSeq, Sep 2014] (NCBI Entrez Gene Database, 5297)

Genes (2):
- PI4KA (phosphatidylinositol 4-kinase alpha)
- PI4KB (phosphatidylinositol 4-kinase beta)
